Disease: osteogenesis imperfecta type 9
Species: Xenopus laevis
Database: Alliance of Genome Resources disease annotations
Description: An osteogenesis imperfecta that has material basis in mutation in the PPIB gene on chromosome 15q22.
Identifier: DOID:0110349
Synonyms: OI9; OI, Type IX; Osteogenesis Imperfecta, Sillence Type II-III, Without Abnormality of Type I Collagen; osteogenesis imperfecta type IX; PPIB-RELATED CONDITION
Parent terms: is a autosomal recessive disease; is a osteogenesis imperfecta
Evidence codes: IEA electronic annotation

Associated genes (2):
- ppib.L (peptidylprolyl isomerase B L homeolog): implicated via orthology, IEA based on PPIB (Hsa)
- ppib.S (peptidylprolyl isomerase B S homeolog): implicated via orthology, IEA based on PPIB (Hsa)
